Organism: Homo sapiens
Source: miEAA, NPInter precursor

microRNAs (1):
hsa-mir-30c-1

microRNA set: MDP1
